# heparan sulfate 2-sulfotransferase activity

Organism: Caenorhabditis elegans
Source: Gene Ontology annotations
Aspect: molecular function
Evidence codes: IBA biological aspect of ancestor; IDA direct assay; IEA electronic annotation; IMP mutant phenotype

Catalysis of the reaction: 3'-phosphoadenosine 5'-phosphosulfate + heparan sulfate = adenosine 3',5'-bisphosphate + heparan sulfate 2-O-sulfate; results in 2-O-sulfation of iduronic acid residues in heparan sulfate.

Genes annotated directly (1):
- hst-2 (Heparan sulfate 2-O-sulfotransferase hst-2): enables, IDA PMID:15671174; IMP PMID:15671174; IBA; IEA

Identifier: GO:0004394
Synonyms: heparan sulfate 2-O-sulfotransferase activity; heparan-sulfate 2-O-sulphotransferase activity
Parent terms: is a heparan sulfate sulfotransferase activity
